Skeletal Muscle Necrosis MP:0003852
Mus musculus, Enrichr library MGI Mammalian Phenotype Level 4 2024

Set type: genes associated with a phenotype
Resource: http://www.informatics.jax.org/

Genes (13):
- Egln2 (egl-9 family hypoxia-inducible factor 2)
- Stim1 (stromal interaction molecule 1)
- Synm (synemin, intermediate filament protein)
- CCL13
- Sgcd (sarcoglycan, delta (dystrophin-associated glycoprotein))
- Itga7 (integrin alpha 7)
- THUMPD3-AS1
- Dysf (dysferlin)
- Foxj3 (forkhead box J3)
- Sgcg (sarcoglycan, gamma (dystrophin-associated glycoprotein))
- Scn8a (sodium channel, voltage-gated, type VIII, alpha)
- Col6a1 (collagen, type VI, alpha 1)
- Dmd (dystrophin, muscular dystrophy)
